Set: PE(18:0/P-16:0)
Species: Homo sapiens
Database: Harmonizome dataset HMDB Metabolites of Enzymes
Link: http://www.hmdb.ca/metabolites/HMDB09015
Set type: metabolite
Association: protein-metabolite associations by manual literature curation
Measurement: association by literature curation

Genes (42):
PLA2G12B, PLA2G10, ATP8B2, PLSCR3, PLA2G6, PLA2G2D, PLA2G4A, PLA2G3, PLSCR5, PLA2G5, PLTP, PISD, PLA2G2E, PEBP4, PLSCR2, PLSCR1, ATP8A1, ATP11B, ATP10D, ATP8B3, PLD2, ATP8B1, NAPEPLD, ATP10A, PEMT,
PLD1, ATP11A, CEPT1, PEBP1, ATP10B, PLA2G1B, PLD4, PLSCR4, SELENOI, PLA2G4B, ATP9A, ATP8A2, ABHD4, ATP11C, PLD3, ATP8B4, PLA2G2F
